astral microtubule
Drosophila melanogaster, FlyBase phenotype annotations (phenotypic class, or the anatomical structure affected)

Genes whose perturbation gives this phenotype (9):
- CycB (Cyclin B): CycB<+t10> (embryonic cycle 9, maternal effect) PMID:15772129
- SAK (Sak kinase): SAK<c06612> PMID:16326102
- mud (mushroom body defect): mud<1> PMID:21920316
- Poc1 (Proteome of centrioles 1): Poc1<W45R> (embryonic stage, paternal effect) PMID:28094036
- mtsh (mitoshell): mtsh<Z2-2620> PMID:20491580
- tacc (transforming acidic coiled-coil protein): tacc<S863L.Ubi-p63E.GFP> PMID:16186253
- ana2 (anastral spindle 2): ana2<169> PMID:21920316
- betaTub85D (beta-Tubulin at 85D): βTub85D<D> (male) PMID:22553212
- ctp (cut up): ctp<exc6> PMID:21920316
